# endomembrane system organization

Organism: Rattus norvegicus
Source: Gene Ontology annotations
Aspect: biological process
Further genes annotated only to more specific terms: 536
Evidence codes: IBA biological aspect of ancestor; IEA electronic annotation; ISO sequence orthology; ISS sequence or structural similarity

A process that is carried out at the cellular level which results in the assembly, arrangement of constituent parts, or disassembly of the endomembrane system.

Genes annotated directly (6):
- Arfgef1 (ARF guanine nucleotide exchange factor 1): involved in, ISS; IEA; ISO
- Arfgef2 (ARF guanine nucleotide exchange factor 2): involved in, ISS; IEA; ISO
- Hook1 (hook microtubule-tethering protein 1): involved in, IEA
- Hook2 (hook microtubule-tethering protein 2): involved in, IEA
- Sec23ip (SEC23 interacting protein): involved in, IEA
- Vmp1 (vacuole membrane protein 1): involved in, IBA

Identifier: GO:0010256
Synonyms: endomembrane organization; endomembrane system organisation
Parent terms: is a cellular component organization
Child terms with annotated genes: nuclear envelope organization (49); plasma membrane organization (140); endoplasmic reticulum organization (113); Golgi organization (123); endosome organization (70); secretory granule organization (70); synaptic vesicle membrane organization (20)
